# SYK human kinase ARCHS4 coexpression

Organism: Homo sapiens
Source: Enrichr library ARCHS4 Kinases Coexp
Set type: genes whose expression correlates most with the named gene across public RNA-seq samples
Resource: http://amp.pharm.mssm.edu/archs4

Genes (299):
ABCA7, ABTB1, AC018755.18, ADAM8, ADCY7, ADGRE1, ADGRE2, ADGRE3, ADGRE5, ADPGK, AIF1, AKNA, ALOX5, AOAH, AP5B1, APBB1IP, ARAP1, ARHGAP25, ARHGAP27, ARHGAP30, ARHGAP4, ARHGAP45, ARHGAP9, ARHGDIB, ARHGEF1,
ARRB2, ATG16L2, ATP2A3, BANK1, BLK, BLNK, BTK, C11orf21, C19orf38, C5AR1, CARD11, CASP1, CCDC69, CCDC88B, CCR1, CD180, CD1D, CD300LB, CD37, CD53, CD74, CD79A, CD86, CDC42SE1, CFP,
CHST11, CHST15, CIITA, CLEC12A, CLEC7A, CNPY3, CORO1A, COTL1, CSF2RB, CSK, CTB-133G6.1, CTD-2207O23.3, CTSS, CYBA, CYBB, CYBC1, CYTH1, CYTH4, DBNL, DEF6, DENND1C, DENND3, DENND4B, DOCK2, DOCK8,
DOK3, DPEP2, EFHD2, EHBP1L1, EMB, EMILIN2, EVI2B, FAM53B, FAM78A, FCGR2B, FCGR2C, FCMR, FCRL1, FCRL3, FCRLA, FERMT3, FES, FGD2, FGD3, FGL2, FGR, FKBP15, FLI1, FMNL1, GAPT,
GMIP, GNAI2, GPSM3, GRB2, GRK2, GRK6, HCK, HCLS1, HK3, HLA-B, HLA-DMA, HLA-DMB, HLA-DOB, HLA-DPA1, HLA-DRB1, HLA-DRB3, HLA-E, HRH2, HSH2D, HVCN1, ICAM3, IFNAR2, IGHD, IGSF6, IKZF1,
IL10RA, IL16, IL17RA, IL4R, IL6R, INPP5D, IRAK3, IRF5, IRF8, ITGA4, ITGAM, ITGAX, ITGB2, ITSN2, JAML, KCNAB2, KCNQ1, KIAA0040, KLF13, LAIR1, LAPTM5, LAT2, LCP1, LCP2, LGALS9,
LILRA1, LILRA2, LILRB3, LIMD2, LRCH4, LRRC25, LSP1, LST1, LYN, LYZ, MAN2B1, MCL1, MGAT1, MICAL1, MNDA, MOB3A, MPEG1, MS4A1, MS4A6A, MYD88, MYO1F, MYO1G, MYO9B, NADK, NAPSB,
NBEAL2, NCF1, NCF1B, NCF1C, NCF2, NCF4, NFAM1, NLRC4, NOD2, NRROS, OSCAR, P2RX1, P2RX5, P2RY13, PARVG, PECAM1, PIK3AP1, PIK3CD, PIK3R5, PILRA, PLBD1, PLCB2, PLEK, PLEKHA2, PLEKHO1,
PLEKHO2, PLXNC1, PPM1M, PPP1R18, PPP6R1, PRAM1, PREX1, PRKCB, PRKCD, PSD4, PSTPIP1, PTAFR, PTK2B, PTPN18, PTPN6, PTPRC, PTPRJ, RAC2, RAPGEF1, RASAL3, RASGRP2, RASSF2, RASSF5, RCSD1, RELT,
RGS14, RGS19, RIN3, RIPOR2, RNASET2, RNF149, RNF166, RNPEPL1, RP11-330H6.5, RP11-564A8.8, RPS6KA1, S1PR4, SAMHD1, SASH3, SELL, SEPTIN6, SH3BP1, SH3BP2, SHKBP1, SIGLEC10, SIGLEC14, SIGLEC5, SIGLEC9, SIPA1, SIRPB1,
SIRPB2, SLC12A6, SMAP2, SNX20, SPI1, SSH2, STARD5, STAT6, STK10, STX11, STXBP2, SUN2, TAGAP, TBC1D10C, TBXAS1, TCIRG1, TEP1, TFEB, TFEC, TGFB1, THEMIS2, TLR1, TLR2, TLR4, TLR6,
TLR8, TMC6, TMC8, TMEM154, TNFRSF14, TNFRSF1B, TNFSF13, TPP1, TRANK1, TREM1, TTC7A, TXNIP, TYK2, TYROBP, UBA7, UNC13D, UNC93B1, VASP, VAV1, VSIR, WAS, WDFY4, WIPF1, YPEL3
